Organism: Homo sapiens
Source: Rat Genome Database Pathway Ontology annotations
Evidence codes: IEA electronic annotation

Genes annotated directly (2):
- CDK1 (cyclin dependent kinase 1): IEA
- CCNB1 (cyclin B1): IEA

Further genes annotated to more specific terms (2):
CHEK1 TREX1

Pathway: G2/M checkpoint pathway
Those pathways that assure the genome is replicated only once per cell cycle. The checkpoints control for damaged and un-replicated DNA.
Identifier: PW:0000096
Parent terms: is a cell cycle checkpoint pathway
Child terms with annotated genes: G2/M DNA damage checkpoint pathway (4); G2/M DNA replication checkpoint pathway (2)
